cholesteatoma of middle ear
Rattus norvegicus, Rat Genome Database disease ontology annotations

A mass of KERATIN-producing squamous EPITHELIUM that resembles an inverted (suck-in) bag of skin in the MIDDLE EAR. It arises from the eardrum (TYMPANIC MEMBRANE) and grows into the MIDDLE EAR causing erosion of EAR OSSICLES and MASTOID that contains the INNER EAR.

Identifier: DOID:10964
Synonyms: aural cholesteatoma; aural cholesteatomas; cholesteatoma of middle ear and/or mastoid; cholesteatoma of middle ear and mastoid; cholesteatoma of the middle ear; epidermosis of ear
Parent terms: is a middle ear disease; is a cholesteatoma
Evidence codes: ISO sequence orthology

Genes annotated directly (19):
- Cdkn1a (cyclin-dependent kinase inhibitor 1A): ISO PMID:23324739
- Fgf2 (fibroblast growth factor 2): ISO PMID:11078065
- Hif1a (hypoxia inducible factor 1 subunit alpha): ISO PMID:12838021
- Icam1 (intercellular adhesion molecule 1): ISO PMID:8562031
- Il1a (interleukin 1 alpha): ISO PMID:12768791; ISO PMID:7503375
- Il1r1 (interleukin 1 receptor type 1): ISO PMID:8737779
- Il2 (interleukin 2): ISO PMID:8737779
- Il6 (interleukin 6): ISO PMID:21311206; ISO PMID:8652157
- Mmp1 (matrix metallopeptidase 1): ISO PMID:12768791
- Mmp2 (matrix metallopeptidase 2): severity, ISO PMID:15620146
- Mmp9 (matrix metallopeptidase 9): severity, ISO PMID:15620146
- Myc (MYC proto-oncogene, bHLH transcription factor): ISO from ClinVar PMID:27993330
- Notch1 (notch receptor 1): ISO from ClinVar PMID:25741868
- Rela (RELA proto-oncogene, NF-kB subunit): ISO PMID:24690988
- Tlr2 (toll-like receptor 2): ISO PMID:24690988
- Tlr4 (toll-like receptor 4): ISO PMID:24690988
- Tnf (tumor necrosis factor): ISO PMID:21311206
- Tp53 (tumor protein p53): ISO PMID:9455944
- Vegfa (vascular endothelial growth factor A): ISO PMID:11078065
